Organism: Caenorhabditis elegans
Source: Gene Ontology annotations
Aspect: biological process
Evidence codes: IGI genetic interaction; IMP mutant phenotype

Genes annotated directly (4):
- fos-1 (Transcription factor fos-1): involved in, IMP PMID:17488621
- vha-1 (V-type proton ATPase 16 kDa proteolipid subunit c 1): involved in, IGI with eff-1 PMID:15866168; IMP PMID:15866168
- vha-12 (V-type proton ATPase subunit B 1): involved in, IGI with eff-1 PMID:15866168; IMP PMID:15866168
- vha-17 (V-type proton ATPase subunit e): involved in, IGI with eff-1 PMID:15866168; IMP PMID:15866168

GO term: regulation of syncytium formation by plasma membrane fusion
Any process that modulates the frequency, rate or extent of the formation of a syncytium, a mass of cytoplasm containing several nuclei enclosed within a single plasma membrane, by the fusion of the plasma membranes of two or more individual cells.
Identifier: GO:0060142
Parent terms: is a regulation of cellular component organization
Regulates: regulates syncytium formation by cell-cell fusion
